# inhibitory extracellular ligand-gated monoatomic ion channel activity (GO:0005237)

Organism: Mus musculus
Source: miEAA, GO Annotations indirect mature

microRNAs (42):
mmu-miR-96-5p mmu-miR-466e-3p mmu-miR-466b-3p mmu-miR-466a-3p mmu-miR-5112 mmu-miR-466p-3p mmu-miR-30e-5p mmu-miR-758-3p mmu-miR-466o-3p mmu-miR-466c-3p mmu-miR-24-3p mmu-miR-9-5p mmu-miR-15a-5p mmu-miR-5101 mmu-miR-467g mmu-miR-17-5p mmu-miR-181a-5p mmu-miR-706 mmu-miR-669f-3p mmu-miR-376c-3p mmu-miR-149-5p mmu-miR-297a-5p mmu-miR-324-3p mmu-miR-340-5p mmu-miR-297b-3p
mmu-miR-136-5p mmu-miR-297c-5p mmu-miR-539-5p mmu-miR-466m-3p mmu-miR-466n-3p mmu-miR-223-3p mmu-miR-686 mmu-miR-129-5p mmu-miR-182-5p mmu-miR-1b-5p mmu-miR-26a-5p mmu-miR-669m-3p mmu-miR-425-5p mmu-miR-297b-5p mmu-miR-466d-3p mmu-miR-3103-3p mmu-let-7b-5p
